Organism: Homo sapiens
Source: DGIdb

Targets (11):
- BAZ2B (bromodomain adjacent to zinc finger domain 2B): DTC
- EHMT2 (euchromatic histone lysine methyltransferase 2): DTC
- FEN1 (flap structure-specific endonuclease 1): DTC
- KAT2A (lysine acetyltransferase 2A): DTC
- KDM4A (lysine demethylase 4A): DTC
- POLH (DNA polymerase eta): DTC
- RAPGEF4 (Rap guanine nucleotide exchange factor 4): DTC
- SUMO1 (small ubiquitin like modifier 1): DTC
- THRB (thyroid hormone receptor beta): DTC
- TSHR (thyroid stimulating hormone receptor): DTC
- USP1 (ubiquitin specific peptidase 1): DTC

Compound: CLOSANTEL
